# camera-type eye photoreceptor cell differentiation

Organism: Xenopus tropicalis
Source: Gene Ontology annotations
Aspect: biological process
Evidence codes: IBA biological aspect of ancestor

The process in which a relatively unspecialized cell acquires the specialized features of a photoreceptor cell in a camera-type eye.

Genes annotated directly (1):
- prom1 (prominin 1): involved in, IBA

Further genes annotated to more specific terms (3):
rpgrip1l, rpgrip1, ush1c

Identifier: GO:0060219
Parent terms: is a eye photoreceptor cell differentiation; part of neural retina development; part of retina morphogenesis in camera-type eye
Child terms with annotated genes: retinal cone cell differentiation (1); retinal rod cell differentiation (2)
